N-acetylneuraminate catabolic process
Drosophila melanogaster, Gene Ontology annotations

The chemical reactions and pathways resulting in the breakdown of N-acetylneuraminate, the anion of 5-(acetylamino)-3,5-dideoxy-D-glycero-D-galacto-non-3-ulosonic acid.

Identifier: GO:0019262
Synonyms: N-acetylneuraminate breakdown; N-acetylneuraminate catabolism; N-acetylneuraminate degradation
Parent terms: is a N-acetylneuraminate metabolic process; is a amino sugar catabolic process; is a carboxylic acid catabolic process
Aspect: biological process
Evidence codes: IBA biological aspect of ancestor; IEA electronic annotation

Genes annotated directly (2):
- CG17065 (uncharacterized protein): involved in, IEA
- Oscillin (oscillin): involved in, IBA
